Amiloride-sensitive sodium channel (ENaC)
Therapeutic Target Database, successful target

Gene: SCNN1A; SCNN1B; SCNN1G; SCNN1D
Synonyms: SCNE; Nonvoltage-gated sodium channel 1; NaCH; Epithelial Na(+) channel; ENaC
Class: Epithelial sodium channel
Function: Sodium permeable non-voltage-sensitive ion channel inhibited by the diuretic amiloride. Mediates the electrodiffusion of the luminal sodium (and water, which follows osmotically) through the apical membrane of epithelial cells. Plays an essential role in electrolyte and blood pressure homeostasis, but also in airway surface liquid homeostasis, which is important for proper clearance of mucus. Controls the reabsorption ofsodium in kidney, colon, lung and sweat glands. Also plays a role in taste perception.

Drugs by highest clinical status
Approved: Triamterene (blocker)
Phase 2: VX-371
Investigative: S3969 (activator); benzamil (blocker (channel blocker))
